Phenotype: increased gene expression
Species: Schizosaccharomyces pombe
Database: PomBase single-locus phenotype annotations
Description: A cellular process phenotype in which gene expression occurs to a greater extent than normal. One or more parts of gene expression, such as transcription or translation, may be affected, and all genes, or a specific subset of genes, may be affected.
Identifier: FYPO:0006548
Parent terms: is a abnormal gene expression
Child terms with annotated genes: increased transcription (153)

Genes whose perturbation gives this phenotype (12):
- ago1 (argonaute): ago1delta (deletion, transcript expression level) PMID:32415063
- cbc1 (nuclear cap-binding complex large subunit): cbc1-1 (unknown, Not assayed or wild type, transcript expression level) PMID:32415063
- cdc42 (Rho family GTPase Cdc42): cdc42-mCherry-SW (fusion_or_chimera, Overexpression, microscopy) PMID:41855172; cdc42-mCherry-SW (fusion_or_chimera, Overexpression, Western blot assay) PMID:41855172; cdc42+ (wild_type, Overexpression, Western blot assay) PMID:41855172
- cha4 (transcription factor Cha4): cha4delta (deletion, cell growth assay) PMID:20404084; cha4delta (deletion, transcript expression level) PMID:20404084
- clr3 (class 2 histone deacetylase Clr3): clr3delta (deletion, transcript expression level) PMID:32415063
- cwf10 (GTPase Cwf10): cwf10-1 (amino_acid_mutation, Not assayed or wild type, transcript expression level) PMID:32415063
- nam1 (ncRNA): nam1delta (deletion, transcript expression level) PMID:32415063
- nc-pho1 (ncRNA): nc-pho1-5'cryptic-splice2 (partial_nucleotide_deletion, Not assayed or wild type, transcript expression level) PMID:32415063; nc-pho1delta (deletion, transcript expression level) PMID:32415063; nc-pho1-5'cryptic-splice1 (partial_nucleotide_deletion, Not assayed or wild type, transcript expression level) PMID:32415063
- oca2 (serine/threonine protein kinase Oca2): oca2delta (deletion, cell growth assay) PMID:20404084
- pir2 (C2H2-type zinc finger domain-containing protein): pir2-1 (amino_acid_mutation, Not assayed or wild type, transcript expression level) PMID:32415063
- pob1 (Boi family protein): pob1delta (deletion, transcript expression level) PMID:32415063
- tor2 (TORC1 serine/threonine protein kinase Tor2): tor2-ts10 (amino_acid_mutation, Not assayed or wild type, reporter gene assay) PMID:26152587

Further genes annotated to more specific terms (151):
mam2, pob3, uge1, ryh1, tda3, asf1, seb1, lsd1, nc-tgp1, res1, prz1, clr6, csn1, rrp6, trz2, rpb1, git5, bub1, ccq1, lac1, git3, clr1, set2, atp18, coa5,
rrn7, csi1, poz1, dsh1, slm9, ste11, pmc1, tti2, map3, hip1, trx2, lem2, vps32, sad1, fmd2, yox1, tti1, tel2, str1, cay1, mus81, hsf1, cph1, sol1, nrm1,
spf1, mbx1, rad24, ash2, aps1, sst4, hst4, adg3, gpd3, abo1, qcr2, sgo2, cyc3, tor1, fft3, pcr1, hrp1, vps20, ras1, rad25, lkh1, agn1, spt16, ckb1, spt5,
cyr1, swd1, rad52, set1, git1, cig2, rad51, cox4, cdk9, pdc2, did4, pka1, tfx1, abc3, asp1, ste20, rip1, hrp3, mit1, taz1, bag101, cox19, dbl2, exo2, cmk1,
vps25, yhb1, pmr1, swd2, hhp2, exo70, pub1, cox6, swd3, sco1, thi1, pof3, pof8, ddb1, rap1, gpa2, cox8, gad8, ccr4, sir2, res2, clr5, htb1, git7, dot2,
cdt2, sgf73, frp1, tsn1, csn2, dis2, spt6, pkd2, gpa1, trp1322, swi6, sdc1, tup12, pyp1, hsp90, atf1, qcr6, tup11, qcr9, shd1, clr4, pek1, bqt4, nur1, arv1,
vps36
